Set: IST-MEL1
Species: Homo sapiens
Database: Harmonizome dataset GDSC Cell Line Gene Expression Profiles
Set type: cell line
Association: gene-cell line associations by differential expression of gene across cell lines
Measurement: gene expression by microarray

High expression (206):
OTOR, SOX5, STRA6, EXTL1, SYNM, MIA, RRBP1, GLI2, HIBADH, A2M, FLT1, HYOU1, EHD3, ARHGAP35, ZMYND8, PTN, SNRPB2, MOSPD2, KIF13A, KLF9, PDIA4, GAS7, PLEKHA4, NTRK3, SLC13A3,
ADRA2A, DHRS3, CRELD1, FXYD7, CRELD2, OPA3, SRGAP2, PTENP1, SFRP1, CADM4, GNRHR, CDON, SUGP1, ITGA9, CERT1, FOXD2, MMP16, TFB1M, RARB, MPZ, CACNA1C, PZP, ADAMTS9, PDGFA, MEGF8,
NUCB1, MANF, GGTLC2, IGSF3, FUZ, COL9A1, BTBD3, FZD9, SMTN, WWP2, CDK19, MOSPD3, SDC3, SCRG1, COL9A3, TBC1D4, FMNL2, RAB13, SEC31A, BZW2, PDE1C, TULP3, CEP350, SNED1, CREB3L2,
RFX1, CDH19, TMPRSS5, BFSP1, NCK2, SLC13A4, CUX1, PDIA3, GRIK3, MYH10, RCVRN, ARFGAP1, SND1-IT1, SLC26A2, ST3GAL1, GRIK2, STK32B, HERC2, SOCS5, PILRB, PKNOX2, SLURP1, ST8SIA5, H2BC13, RCN3,
RAMP1, SLC5A6, RCAN3, ARHGEF11, SOX10, SELE, TRPV4, CHPF2, NEUROG2, PHKG1, LRP6, ST3GAL4, SCN1B, ROPN1B, FZD7, FBXO7, MGP, NPAS1, TFAP2C, STON1, RABAC1, USF2, BCL9, MPG, CUL7,
KPNA6, PPFIBP1, SSH1, LPL, CRX, TPO, SDF2L1, IL1RAPL1, CNTN5, NR2F2, PTPRZ1, COL11A1, CELA3B, SNX1, SPAG11B, PTPRA, GNB3, PPIB, COL18A1, CYTL1, PDX1, KIRREL1, C1QB, COPS7A, TF,
HDAC9, CDH15, PIEZO2, UBE4B, QPCTL, HPS5, DISC1, FZD1, IL1RAPL2, MRAS, ZNF587, GPR4, STARD13, RASSF8, IRS4, FAM168A, GPR37, GNAS, PDE6C, CTRC, IFFO1, SMR3A, CITED1, LINC00312, ETV2,
PRO2964, AMOT, EMX1, MCF2L, CFI, PYGB, AKAP12, LHB, SNAI1, CNPY2, CTBP2, SLC24A3, TRIM2, DCPS, BBS9, PRM1, COPA, PRPF6, LPAL2, KIF26B, SVIL, OPRPN, DBNDD1, FNDC8, AMD1,
FARP1, VIPR1, ASB7, SUSD5, GSG1, CYTH2

Low expression (107):
- SLC4A4 (solute carrier family 4 member 4)
- TIMM8A (translocase of inner mitochondrial membrane 8A)
- H2BC9 (H2B clustered histone 9)
- YEATS4 (YEATS domain containing 4)
- ACO2 (aconitase 2)
- ODC1 (ornithine decarboxylase 1)
- PRKY (protein kinase Y-linked (pseudogene))
- MKS1 (MKS transition zone complex subunit 1)
- ISCU (iron-sulfur cluster assembly enzyme)
- PSMB3 (proteasome 20S subunit beta 3)
- PTRH2 (peptidyl-tRNA hydrolase 2)
- MTHFS (methenyltetrahydrofolate synthetase)
- CEP135 (centrosomal protein 135)
- MBIP (MAP3K12 binding inhibitory protein 1)
- CHAF1B (chromatin assembly factor 1 subunit B)
- OSBPL11 (oxysterol binding protein like 11)
- MRPL18 (mitochondrial ribosomal protein L18)
- GYPB (glycophorin B (MNS blood group))
- SDHA (succinate dehydrogenase complex flavoprotein subunit A)
- IL1A (interleukin 1 alpha)
- MED9 (mediator complex subunit 9)
- QTRT2 (queuine tRNA-ribosyltransferase accessory subunit 2)
- CNDP2 (carnosine dipeptidase 2)
- CAPN15 (calpain 15)
- ACP1 (acid phosphatase 1)
- ZNF747 (zinc finger protein 747)
- PPA1 (inorganic pyrophosphatase 1)
- SAMSN1 (SAM domain, SH3 domain and nuclear localization signals 1)
- MCC (MCC regulator of Wnt signaling pathway)
- ADAM17 (ADAM metallopeptidase domain 17)
- SPAST (spastin)
- RALGPS1 (Ral GEF with PH domain and SH3 binding motif 1)
- RANGAP1 (Ran GTPase activating protein 1)
- HIGD1A (HIG1 hypoxia inducible domain family member 1A)
- GFOD2 (Gfo/Idh/MocA-like oxidoreductase domain containing 2)
- SIGLEC6 (sialic acid binding Ig like lectin 6)
- WDR45B (WD repeat domain 45B)
- DPP3 (dipeptidyl peptidase 3)
- TP63 (tumor protein p63)
- P2RX4 (purinergic receptor P2X 4)
- MAPKAPK3 (MAPK activated protein kinase 3)
- PTGS1 (prostaglandin-endoperoxide synthase 1)
- PDE3B (phosphodiesterase 3B)
- DUSP10 (dual specificity phosphatase 10)
- ACTR6 (actin related protein 6)
- GUF1 (GTP binding elongation factor GUF1)
- PEX26 (peroxisomal biogenesis factor 26)
- ZBTB25 (zinc finger and BTB domain containing 25)
- XIAP (X-linked inhibitor of apoptosis)
- NEK9 (NIMA related kinase 9)
- NPEPL1 (aminopeptidase like 1)
- DAAM1 (dishevelled associated activator of morphogenesis 1)
- PEX11B (peroxisomal biogenesis factor 11 beta)
- ADI1 (acireductone dioxygenase 1)
- LNPEP (leucyl and cystinyl aminopeptidase)
- PTGES3 (prostaglandin E synthase 3)
- BID (BH3 interacting domain death agonist)
- PRMT3 (protein arginine methyltransferase 3)
- SUB1 (SUB1 regulator of transcription)
- TUBA4B (tubulin alpha 4b)
- EIF4E (eukaryotic translation initiation factor 4E)
- CCT2 (chaperonin containing TCP1 subunit 2)
- NT5DC3 (5'-nucleotidase domain containing 3)
- TXNL1 (thioredoxin like 1)
- CRLF3 (cytokine receptor like factor 3)
- AHSA1 (activator of HSP90 ATPase activity 1)
- TIMM23 (translocase of inner mitochondrial membrane 23)
- TRIM29 (tripartite motif containing 29)
- CPEB3 (cytoplasmic polyadenylation element binding protein 3)
- BCCIP (BRCA2 and CDKN1A interacting protein)
- WDR4 (WDR4 tRNA N7-guanosine methyltransferase non-catalytic subunit)
- CHORDC1 (cysteine and histidine rich domain containing 1)
- SYNGR2 (synaptogyrin 2)
- MEFV (MEFV innate immunity regulator, pyrin)
- NOP16 (NOP16 nucleolar protein)
- TMEM70 (transmembrane protein 70)
- POLE (DNA polymerase epsilon, catalytic subunit)
- SERPINA1 (serpin family A member 1)
- COQ8B (coenzyme Q8B)
- PREX2 (phosphatidylinositol-3,4,5-trisphosphate dependent Rac exchange factor 2)
- MRPL58 (mitochondrial ribosomal protein L58)
- CEP97 (centrosomal protein 97)
- LY6G5C (lymphocyte antigen 6 family member G5C)
- GLP1R (glucagon like peptide 1 receptor)
- HRH4 (histamine receptor H4)
- SH2D2A (SH2 domain containing 2A)
- METAP1 (methionyl aminopeptidase 1)
- MOG (myelin oligodendrocyte glycoprotein)
- UCK2 (uridine-cytidine kinase 2)
- ZNHIT3 (zinc finger HIT-type containing 3)
- XKR8 (XK related 8)
- SEC14L5 (SEC14 like lipid binding 5)
- CCT5 (chaperonin containing TCP1 subunit 5)
- GTF3C5 (general transcription factor IIIC subunit 5)
- MARCHF5 (membrane associated ring-CH-type finger 5)
- CWC25 (CWC25 spliceosome associated protein)
- GDAP1 (ganglioside induced differentiation associated protein 1)
- CHRNA5 (cholinergic receptor nicotinic alpha 5 subunit)
- ADCY7 (adenylate cyclase 7)
- TESK1 (testis associated actin remodelling kinase 1)
- MECOM (MDS1 and EVI1 complex locus)
- NAA30 (N-alpha-acetyltransferase 30, NatC catalytic subunit)
- ATP2C1 (ATPase secretory pathway Ca2+ transporting 1)
- VPS4B (vacuolar protein sorting 4 homolog B)
- SATL1 (spermidine/spermine N1-acetyl transferase like 1)
- PSMD11 (proteasome 26S subunit, non-ATPase 11)
- TBL1XR1 (TBL1X/Y related 1)
